Organism: Mus musculus
Source: miEAA, miRTarBase mature

microRNAs (12):
mmu-miR-1958 mmu-miR-297b-3p mmu-miR-323-3p mmu-miR-376c-3p mmu-miR-466a-3p mmu-miR-466d-3p mmu-miR-466e-3p mmu-miR-466n-3p mmu-miR-467f mmu-miR-467g mmu-miR-669f-3p mmu-miR-669m-3p

microRNA set: Fzd3
